Disease: Bardet-Biedl syndrome 2
Species: Caenorhabditis elegans
Database: Alliance of Genome Resources disease annotations
Description: A Bardet-Biedl syndrome that has material basis in homozygous or compound heterozygous mutations in the BBS2 gene on chromosome 16q13.
Identifier: DOID:0110124
Synonyms: BARDET-BIEDL SYNDROME TYPE 2; BBS2; BBS2-RELATED CILIOPATHY
Parent terms: is a Bardet-Biedl syndrome
Evidence codes: IEA electronic annotation

Associated genes (1):
- bbs-2 (BBSome complex member bbs-2): implicated via orthology, IEA based on BBS2 (Hsa), Bbs2 (Mmu)
